Organism: Drosophila melanogaster
Source: Gene Ontology annotations
Aspect: cellular component
Evidence codes: IDA direct assay

Genes annotated directly (8):
- hpo (hippo): located in, IDA PMID:28292426
- kibra (kibra): located in, IDA PMID:28292426
- Mer (Merlin): located in, IDA PMID:28292426
- Rok (Rho kinase): located in, IDA PMID:23831726; IDA PMID:28263180
- sav (salvador): located in, IDA PMID:28292426
- sqh (spaghetti squash): located in, IDA PMID:23831726; IDA PMID:28263180; IDA PMID:28708823
- wts (warts): located in, IDA PMID:28292426
- zip (zipper): located in, IDA PMID:23831726

GO term: apicomedial cortex
The region that lies just beneath the plasma membrane in the middle of the apical edge of a cell.
Identifier: GO:0106037
Synonyms: medioapical cortex
Parent terms: is a cell cortex region; part of apical cortex
